cysteine-type endopeptidase inhibitor activity involved in apoptotic process
Xenopus laevis, Gene Ontology annotations

Binds to and stops, prevents or reduces the activity of a cysteine-type endopeptidase involved in the apoptotic process.

Identifier: GO:0043027
Parent terms: is a cysteine-type endopeptidase regulator activity involved in apoptotic process
Aspect: molecular function
Evidence codes: IEA electronic annotation; IMP mutant phenotype; ISS sequence or structural similarity

Genes annotated directly (3):
- tnfaip8.S (TNF alpha induced protein 8 S homeolog): enables, ISS
- xiap.L (X-linked inhibitor of apoptosis L homeolog): enables, IMP PMID:15853809
- naip.2.L (NLR family apoptosis inhibitory protein gene 2 L homeolog): enables, IEA
